dihydropyrimidinase activity
Homo sapiens, Gene Ontology annotations

Catalysis of the reaction: 5,6-dihydrouracil + H2O = 3-ureidopropionate.

Identifier: GO:0004157
Parent terms: is a hydrolase activity, acting on carbon-nitrogen (but not peptide) bonds, in cyclic amides
Aspect: molecular function
Evidence codes: IBA biological aspect of ancestor; IDA direct assay; IEA electronic annotation; IMP mutant phenotype; ISS sequence or structural similarity; TAS traceable author statement

Genes annotated directly (2):
- DPYS (dihydropyrimidinase): enables, IDA PMID:10410956; IMP PMID:18075467; IDA PMID:9718352; IEA; 2 more
- DPYSL2 (dihydropyrimidinase like 2): enables, TAS PMID:8973361

Shown not to apply (5):
- CRMP1 (collapsin response mediator protein 1): enables, IBA
- DPYSL3 (dihydropyrimidinase like 3): enables, IBA
- DPYSL2 : enables, IBA
- DPYSL5 (dihydropyrimidinase like 5): enables, IBA
- DPYSL4 (dihydropyrimidinase like 4): enables, IBA
